MP_ABNORMAL_FATTY_ACID_BETA_OXIDATION
Mus musculus, MSigDB 2026.2.Mm, Mammalian Phenotype Ontology

anomaly in the process that results in the complete oxidation of a long-chain fatty acid, beginning with the addition of coenzyme A to a fatty acid, with successive cycles of reactions during each of which the fatty acid is shortened by a two-carbon fragment removed as acetyl coenzyme A; the cycle continues until only two or three carbons remain (as acetyl-CoA or propionyl-CoA respectively)

Exact source: MP:0010952

Members (13):
Abhd6, Acacb, Adck2, Adipoq, Aldh1l2, Eprs1, Etfbkmt, Gt(ROSA)26Sor, Hsd17b13, Mtln, Oma1, Plaat1, Slc52a3
